Organism: Homo sapiens
Source: Enrichr library PFOCR Pathways 2023
Set type: genes read from a pathway figure of a published paper
Resource: https://pfocr.wikipathways.org/

Genes (9):
MTOR, TSC1, RICTOR, PDK1, RHEB, TSC2, PI3, PTEN, MLST8

Gene set: PMC2650010 F1
Study: PMC2650010
